Organism: Homo sapiens
Source: Enrichr library lncHUB lncRNA Co-Expression
Set type: genes whose expression correlates most with the named gene across public RNA-seq samples
Resource: https://amp.pharm.mssm.edu/lnchub/

Genes (100):
- SHOX (SHOX homeobox)
- SLC35G3 (solute carrier family 35 member G3)
- RBM24 (RNA binding motif protein 24)
- TEX36 (testis expressed 36)
- MSANTD1 (Myb/SANT DNA binding domain containing 1)
- CRX (cone-rod homeobox)
- CNBD1 (cyclic nucleotide binding domain containing 1)
- USP32 (ubiquitin specific peptidase 32)
- OR10K1 (olfactory receptor family 10 subfamily K member 1)
- SLC35G5 (solute carrier family 35 member G5)
- TEX51 (testis expressed 51)
- GOLGA6L2 (golgin A6 family like 2)
- SLC35G4 (solute carrier family 35 member G4)
- OR5A1 (olfactory receptor family 5 subfamily A member 1)
- DEPDC4 (DEP domain containing 4)
- NTMT2 (N-terminal Xaa-Pro-Lys N-methyltransferase 2)
- GOLGA8F (golgin A8 family member F)
- PTRH2 (peptidyl-tRNA hydrolase 2)
- EXD1 (exonuclease 3'-5' domain containing 1)
- PCDHB1 (protocadherin beta 1)
- ASB18 (ankyrin repeat and SOCS box containing 18)
- GOLGA6D (golgin A6 family member D)
- NUP210L (nucleoporin 210 like)
- KIR3DX1 (killer cell immunoglobulin like receptor, three Ig domains X1 (pseudogene))
- UBE3D (ubiquitin protein ligase E3D)
- CATSPER4 (cation channel sperm associated 4)
- IL23R (interleukin 23 receptor)
- DAND5 (DAN domain BMP antagonist family member 5)
- GJD4 (gap junction protein delta 4)
- EBF1 (EBF transcription factor 1)
- OR6C65 (olfactory receptor family 6 subfamily C member 65)
- PROP1 (PROP paired-like homeobox 1)
- GOLGA6B (golgin A6 family member B)
- CD160 (CD160 molecule)
- DEFB118 (defensin beta 118)
- TMEM271 (transmembrane protein 271)
- TRIM75 (tripartite motif containing 75)
- SCLT1 (sodium channel and clathrin linker 1)
- IL13 (interleukin 13)
- ZIM3 (zinc finger imprinted 3)
- OR2B3 (olfactory receptor family 2 subfamily B member 3)
- MED1 (mediator complex subunit 1)
- CBLL2 (Cbl proto-oncogene like 2)
- OGN (osteoglycin)
- OR5W2 (olfactory receptor family 5 subfamily W member 2)
- RAB23 (RAB23, member RAS oncogene family)
- RFPL4B (ret finger protein like 4B)
- DAOA (D-amino acid oxidase activator)
- RBMY1J (RNA binding motif protein Y-linked family 1 member J)
- GOLGA6A (golgin A6 family member A)
- CLTC (clathrin heavy chain)
- GALNTL5 (polypeptide N-acetylgalactosaminyltransferase like 5)
- LRRC69 (leucine rich repeat containing 69)
- OR9Q1 (olfactory receptor family 9 subfamily Q member 1)
- OR5AP2 (olfactory receptor family 5 subfamily AP member 2)
- SPATA3 (spermatogenesis associated 3)
- TMEM225 (transmembrane protein 225)
- GLT6D1 (glycosyltransferase 6 domain containing 1)
- OR4S2 (olfactory receptor family 4 subfamily S member 2)
- ZDHHC21 (zDHHC palmitoyltransferase 21)
- LYPD4 (LY6/PLAUR domain containing 4)
- CST8 (cystatin 8)
- OR6S1 (olfactory receptor family 6 subfamily S member 1)
- RAF1 (Raf-1 proto-oncogene, serine/threonine kinase)
- HEATR6 (HEAT repeat containing 6)
- DEFB105A (defensin beta 105A)
- TGIF2LY (TGFB induced factor homeobox 2 like Y-linked)
- NCR1 (natural cytotoxicity triggering receptor 1)
- STPG2 (sperm tail PG-rich repeat containing 2)
- TEX54 (testis expressed 54)
- PPP5D1P (PPP5 tetratricopeptide repeat domain containing 1, pseudogene)
- PRSS37 (serine protease 37)
- OR5M10 (olfactory receptor family 5 subfamily M member 10)
- COX7B2 (cytochrome c oxidase subunit 7B2)
- MIP (major intrinsic protein of lens fiber)
- RBMX2 (RNA binding motif protein X-linked 2)
- GOLGA8G (golgin A8 family member G)
- NFILZ (NFIL3 like basic leucine zipper)
- PPP4R3C (protein phosphatase 4 regulatory subunit 3C)
- PRL (prolactin)
- GSTT4 (glutathione S-transferase theta 4)
- CYLC2 (cylicin 2)
- DCX (doublecortin)
- PPP1R12B (protein phosphatase 1 regulatory subunit 12B)
- FAM221B (family with sequence similarity 221 member B)
- SEC14L3 (SEC14 like lipid binding 3)
- RBMY1F (RNA binding motif protein Y-linked family 1 member F)
- OR2AT4 (olfactory receptor family 2 subfamily AT member 4)
- SKIDA1 (SKI/DACH domain containing 1)
- TAAR5 (trace amine associated receptor 5)
- OR4K2 (olfactory receptor family 4 subfamily K member 2)
- SLC19A4P (solute carrier family 19 member 4, pseudogene)
- GOLGA6C (golgin A6 family member C)
- DKKL1 (dickkopf like acrosomal protein 1)
- PRDX6 (peroxiredoxin 6)
- FGF23 (fibroblast growth factor 23)
- TGM7 (transglutaminase 7)
- SREK1IP1 (SREK1 interacting protein 1)
- TRIM64C (tripartite motif containing 64C)
- SERTM2 (serine rich and transmembrane domain containing 2)

Gene set: LINC02699
